Organism: Drosophila melanogaster
Source: Alliance of Genome Resources curated wild-type expression

Genes expressed here (2):
- mtSSB (mitochondrial single stranded DNA-binding protein): (larval stage, protein expression) PMID:1460464
- NetA (Netrin-A): (embryonic stage 14, RNA in situ) PMID:8780645

Structure: muscle cell of abdominal 2 dorsal acute muscle 1
Any muscle cell (FBbt:00005074) that is part of some abdominal 2 dorsal acute muscle 1 (FBbt:00058504).
Identifier: FBbt:00000685
Synonyms: A2 DA1 cell
Parent terms: is a muscle cell of A1-7 dorsal acute muscle 1; is a abdominal 2 dorsal acute muscle cell; part of abdominal 2 dorsal acute muscle 1
